Therapeutic Target Database, successful target

Drugs by highest clinical status
Approved: Talquetamab
Phase 1: GPRC5D CAR-T cell therapy; RG6234

Function: extracellular exosome, intracellular membrane-bounded organelle, plasma membrane, receptor complex, protein kinase activator activity
Gene: GPRC5D
Target: G-protein coupled receptor C 5D (GPRC5D)
